Disease: Ataxias, Hereditary
Species: Homo sapiens
Database: DisGeNET, all sources
UMLS: C0004138
Class: Disease or Syndrome

Score 0.3 or more (8):
- FXN (frataxin)
- TPP1 (tripeptidyl peptidase 1)
- SLC2A1 (solute carrier family 2 member 1)
- TTPA (alpha tocopherol transfer protein)
- WFS1 (wolframin ER transmembrane glycoprotein)
- SETX (senataxin)
- ABHD12 (abhydrolase domain containing 12, lysophospholipase)
- SIL1 (SIL1 nucleotide exchange factor)

Score 0.1 to 0.3 (3):
SCYL1, RNF170, SACS

Score below 0.1, mostly text-mined (24):
ATXN2 LY6E AR CACNA1A CASP3 FBN1 GRM1 HSD17B4 ATXN3 PDYN PRNP ATXN1 SNAP25 SPG7 TBP TOP1 TPO AFG3L2 NFASC SYNE1 PLEKHG4 FGF21 RAB24 TSEN54
